Organism: Xenopus tropicalis
Source: Alliance of Genome Resources disease annotations
Evidence codes: IEA electronic annotation

Associated genes (1):
- diaph2 (diaphanous related formin 2): implicated via orthology, IEA based on DIAPH2 (Hsa)

Disease: primary ovarian insufficiency 2A
A primary ovarian insufficiency that has material basis in mutation in the DIAPH2 gene on chromosome Xq22.
Identifier: DOID:0080858
Synonyms: DIAPH2-RELATED CONDITION; POF2A; premature ovarian failure 2A
Parent terms: is a X-linked dominant disease; is a primary ovarian insufficiency
